Organism: Mus musculus
Source: Alliance of Genome Resources curated wild-type expression
Aspect: anatomical structure

Genes expressed here (147):
- Stra6 (stimulated by retinoic acid gene 6): (TS13, RNA in situ) PMID:9203140
- Dkk1 (dickkopf WNT signaling pathway inhibitor 1): (TS13, RNA in situ) PMID:17127040; (TS14, RNA in situ) PMID:10559490; 1 more
- Epha1 (Eph receptor A1): (TS13, RNA in situ) PMID:16466970; (TS12, RNA in situ) PMID:16466970
- Etv5 (ets variant 5): (TS14, RNA in situ) PMID:11578874
- Gadd45g (growth arrest and DNA-damage-inducible 45 gamma): (TS13, RNA in situ) PMID:21843656; (TS14, RNA in situ) PMID:21843656
- Mpzl2 (myelin protein zero-like 2): (TS13, RNA in situ) PMID:17362876
- Efna1 (ephrin A1): (TS14, RNA in situ) PMID:17095659
- Epb41l3 (erythrocyte membrane protein band 4.1 like 3): (TS13, RNA in situ) PMID:22008794
- Adgrg6 (adhesion G protein-coupled receptor G6): (TS14, RNA in situ) PMID:15189448
- Spry2 (sprouty RTK signaling antagonist 2): (TS14, RNA in situ) PMID:17095659
- Fgf8 (fibroblast growth factor 8): (TS13, RNA in situ) PMID:26237517; (TS12, RNA in situ) PMID:9651520
- Zic5 (zinc finger protein of the cerebellum 5): (TS14, RNA in situ) PMID:11044622
- Ubc (ubiquitin C): (TS14, RNA in situ) PMID:17095659
- Zfp503 (zinc finger protein 503): (TS13, RNA in situ) PMID:18351672
- Mcc (mutated in colorectal cancers): (TS13, RNA in situ) PMID:22016184; (TS13, knock-in reporter) PMID:22016184
- Gli2 (GLI-Kruppel family member GLI2): (TS13, RNA in situ) PMID:8150204
- Dact1 (dishevelled-binding antagonist of beta-catenin 1): (TS13, RNA in situ) PMID:16278878; (TS14, RNA in situ) PMID:16881060; 2 more
- Foxc1 (forkhead box C1): (TS13, RNA in situ) PMID:10704385
- Ociad1 (OCIA domain containing 1): (TS12, RNA in situ) PMID:12889067
- Zeb1 (zinc finger E-box binding homeobox 1): (TS12, RNA in situ) PMID:9389660
- Hspg2 (perlecan (heparan sulfate proteoglycan 2)): (TS14, RNA in situ) PMID:17095659
- Fzd1 (frizzled class receptor 1): (TS13, RNA in situ) PMID:10559494; (TS14, RNA in situ) PMID:10559494
- Six1 (sine oculis-related homeobox 1): (TS14, RNA in situ) PMID:7720577
- Dll3 (delta like canonical Notch ligand 3): (TS13, RNA in situ) PMID:9272948; (TS14, RNA in situ) PMID:9272948
- Fzd3 (frizzled class receptor 3): (TS13, RNA in situ) PMID:10559494
- Phlda1 (pleckstrin homology like domain, family A, member 1): (TS14, RNA in situ) PMID:17095659
- Cdk12 (cyclin dependent kinase 12): (TS13, RNA in situ) PMID:24999027
- Lfng (LFNG O-fucosylpeptide 3-beta-N-acetylglucosaminyltransferase): (TS14, RNA in situ) PMID:17095659; (TS14, RNA in situ) PMID:11133162; 2 more
- Fgf4 (fibroblast growth factor 4): (TS13, RNA in situ) PMID:7684245
- Sdc1 (syndecan 1): (TS13, immunohistochemistry) PMID:1765004
- Sall4 (spalt like transcription factor 4): (TS14, RNA in situ) PMID:12826753
- Id1 (inhibitor of DNA binding 1, HLH protein): (TS14, RNA in situ) PMID:17095659
- Meox1 (mesenchyme homeobox 1): (TS13, RNA in situ) PMID:9334279; (TS13, RNA in situ) PMID:1363541; 5 more
- Mtm1 (X-linked myotubular myopathy gene 1): (TS14, RNA in situ) PMID:17095659
- Ptk7 (PTK7 protein tyrosine kinase 7): (TS13, RNA in situ) PMID:15019986
- Hoxb7 (homeobox B7): (TS13, RNA in situ) PMID:1983116; (TS13, RNA in situ) PMID:8096483
- Mesp2 (mesoderm posterior 2): (TS13, RNA in situ) PMID:26237517; (TS14, RNA in situ) PMID:19795512; 2 more
- Klf10 (Kruppel-like transcription factor 10): (TS14, RNA in situ) PMID:17095659
- Hes5 (hes family bHLH transcription factor 5): (TS14, RNA in situ) PMID:17095659; (TS13, RNA in situ) PMID:9102301
- Hes7 (hes family bHLH transcription factor 7): (TS13, RNA in situ) PMID:19795512
- Cited1 (Cbp/p300-interacting transactivator with Glu/Asp-rich carboxy-terminal domain 1): (TS13, RNA in situ) PMID:9533950; (TS14, RNA in situ) PMID:9533950
- Dlg1 (discs large MAGUK scaffold protein 1): (TS13, knock-in reporter) PMID:11238884
- Mesp1 (mesoderm posterior 1): (TS12, RNA in situ) PMID:10393122; (TS14, knock-in reporter) PMID:10393122; 3 more
- Notch1 (notch 1): (TS14, RNA in situ) PMID:17685488; (TS14, RNA in situ) PMID:1426644; 9 more
- Mtf2 (metal response element binding transcription factor 2): (TS14, RNA in situ) PMID:17266133
- Aldh1a2 (aldehyde dehydrogenase family 1, subfamily A2): (TS13, RNA in situ) PMID:15652703; (TS13, RNA in situ) PMID:26237517
- Cdh2 (cadherin 2): (TS12, RNA in situ) PMID:7750650; (TS14, RNA in situ) PMID:7750650
- Hes1 (hes family bHLH transcription factor 1): (TS14, RNA in situ) PMID:17095659
- Cited2 (Cbp/p300-interacting transactivator, with Glu/Asp-rich carboxy-terminal domain, 2): (TS13, RNA in situ) PMID:9533950; (TS14, RNA in situ) PMID:9533950
- Dusp6 (dual specificity phosphatase 6): (TS14, RNA in situ) PMID:17095659; (TS12, RNA in situ) PMID:12128234; 1 more
- Sp5 (trans-acting transcription factor 5): (TS14, RNA in situ) PMID:17095659; (TS13, RNA in situ) PMID:11071760
- T (brachyury, T-box transcription factor T): (TS14, RNA in situ) PMID:19795512; (TS13, RNA in situ) PMID:24633704
- S1pr5 (sphingosine-1-phosphate receptor 5): (TS12, RNA in situ) PMID:22008794; (TS13, RNA in situ) PMID:22008794; 1 more
- Tcf15 (transcription factor 15): (TS14, RNA in situ) PMID:7597044; (TS14, RNA in situ) PMID:10837126; 3 more
- Fgf17 (fibroblast growth factor 17): (TS12, RNA in situ) PMID:9651520
- Fgf18 (fibroblast growth factor 18): (TS12, RNA in situ) PMID:9651520
- Efna3 (ephrin A3): (TS12, RNA in situ) PMID:16466970; (TS13, RNA in situ) PMID:16466970
- Fscn1 (fascin actin-bundling protein 1): (TS13, RNA in situ) PMID:15465486
- Hoxb1 (homeobox B1): (TS14, RNA in situ) PMID:1673098
- Rbpj (recombination signal binding protein for immunoglobulin kappa J region): (TS13, RNA in situ) PMID:7588063
- Cdx4 (caudal type homeobox 4): (TS13, RNA in situ) PMID:19268448; (TS13, RNA in situ) PMID:7902125
- Pax3 (paired box 3): (TS14, RNA in situ) PMID:11747084
- Pcsk5 (proprotein convertase subtilisin/kexin type 5): (TS13, RNA in situ) PMID:18973680
- Fzd7 (frizzled class receptor 7): (TS14, RNA in situ) PMID:10559494; (TS13, RNA in situ) PMID:10559494
- Skil (SKI-like proto-oncogene): (TS13, RNA in situ) PMID:8834472
- Lpar1 (lysophosphatidic acid receptor 1): (TS13, RNA in situ) PMID:18924241
- Twist1 (twist basic helix-loop-helix transcription factor 1): (TS12, RNA in situ) PMID:8573722; (TS13, RNA in situ) PMID:7547472; 1 more
- Lifr (LIF receptor alpha): (TS13, RNA in situ) PMID:8843390
- Dvl2 (dishevelled segment polarity protein 2): (TS12, RNA in situ) PMID:8887313
- Meis2 (Meis homeobox 2): (TS12, RNA in situ) PMID:9337137
- Egr1 (early growth response 1): (TS14, RNA in situ) PMID:17095659
- Fgfr1 (fibroblast growth factor receptor 1): (TS13, RNA in situ) PMID:7588063; (TS13, RNA in situ) PMID:10964471; 4 more
- Hoxb8 (homeobox B8): (TS13, RNA in situ) PMID:7915198; (TS13, RNA in situ) PMID:8096483; 1 more
- Sim1 (single-minded family bHLH transcription factor 1): (TS13, RNA in situ) PMID:8927054
- Foxb1 (forkhead box B1): (TS13, RNA in situ) PMID:9118797; (TS13, RNA in situ) PMID:8306889; 2 more
- Foxc2 (forkhead box C2): (TS13, RNA in situ) PMID:8674414; (TS13, RNA in situ) PMID:10704385; 1 more
- Has2 (hyaluronan synthase 2): (TS14, RNA in situ) PMID:17095659
- Nrarp (Notch-regulated ankyrin repeat protein): (TS14, RNA in situ) PMID:17095659; (TS13, RNA in situ) PMID:19268448
- Gli3 (GLI-Kruppel family member GLI3): (TS13, RNA in situ) PMID:8150204
- Etv4 (ets variant 4): (TS14, RNA in situ) PMID:11578874
- Fam181b (family with sequence similarity 181, member B): (TS14, RNA in situ) PMID:26407640; (TS12, RNA in situ) PMID:26407640
- Ism1 (isthmin 1, angiogenesis inhibitor): (TS13, RNA in situ) PMID:24675886
- Crabp1 (cellular retinoic acid binding protein I): (TS13, RNA in situ) PMID:1333403; (TS13, RNA in situ) PMID:1849812; 1 more
- Frzb (frizzled-related protein): (TS14, RNA in situ) PMID:9671940
- Myc (Myc proto-oncogene, bHLH transcription factor): (TS14, RNA in situ) PMID:17095659
- Tmed2 (transmembrane p24 trafficking protein 2): (TS14, RNA in situ) PMID:20178780
- Cdk13 (cyclin dependent kinase 13): (TS13, RNA in situ) PMID:24999027
- Cd44 (CD44 antigen): (TS13, immunohistochemistry) PMID:7507029; (TS12, immunohistochemistry) PMID:7507029
- Tnfrsf19 (tumor necrosis factor receptor superfamily, member 19): (TS14, RNA in situ) PMID:17095659
- Palld (palladin, cytoskeletal associated protein): (TS13, RNA in situ) PMID:18924229
- Hoxd9 (homeobox D9): (TS13, RNA in situ) PMID:2569970
- Msgn1 (mesogenin 1): (TS14, RNA in situ) PMID:18563087; (TS14, RNA in situ) PMID:26237517; 2 more
- Snai1 (snail family zinc finger 1): (TS12, RNA in situ) PMID:1295727; (TS13, RNA in situ) PMID:1295727; 1 more
- Fn1 (fibronectin 1): (TS13, RNA in situ) PMID:9022061
- Shisa2 (shisa family member 2): (TS12, RNA in situ) PMID:17481602
- Fgf9 (fibroblast growth factor 9): (TS13, RNA in situ) PMID:10474167
- S1pr3 (sphingosine-1-phosphate receptor 3): (TS13, RNA in situ) PMID:18924241
- Trub2 (TruB pseudouridine (psi) synthase family member 2): (TS14, RNA in situ) PMID:17095659
- Piwil4 (piwi-like RNA-mediated gene silencing 4): (TS12, RNA in situ) PMID:22008794; (TS13, RNA in situ) PMID:22008794
- Ripply2 (ripply transcriptional repressor 2): (TS13, RNA in situ) PMID:17937396; (TS12, RNA in situ) PMID:17360776
- Tle3 (transducin-like enhancer of split 3): (TS13, RNA in situ) PMID:8645603
- Foxd2 (forkhead box D2): (TS13, RNA in situ) PMID:9510020
- Zic3 (zinc finger protein of the cerebellum 3): (TS12, RNA in situ) PMID:15261827
- Mboat2 (membrane bound O-acyltransferase domain containing 2): (TS14, RNA in situ) PMID:17095659
- Axin2 (axin 2): (TS14, RNA in situ) PMID:17095659
- Rbp1 (retinol binding protein 1, cellular): (TS13, RNA in situ) PMID:1849812
- Ets2 (Ets proto-oncogene 2, transcription factor): (TS13, RNA in situ) PMID:12128217
- Tle4 (transducin-like enhancer of split 4): (TS14, RNA in situ) PMID:8892234; (TS14, RNA in situ) PMID:9152013; 1 more
- Bcl2l11 (BCL2 like 11): (TS14, RNA in situ) PMID:17095659
- Rflna (refilin A): (TS13, RNA in situ) PMID:15661651
- Nkd1 (naked cuticle 1): (TS13, RNA in situ) PMID:15511637
- Grem1 (gremlin 1, DAN family BMP antagonist): (TS13, RNA in situ) PMID:10208746
- Hnrnpu (heterogeneous nuclear ribonucleoprotein U): (TS14, RNA in situ) PMID:14613977
- Cox19 (cytochrome c oxidase assembly protein 19): (TS14, RNA in situ) PMID:17095659
- Crabp2 (cellular retinoic acid binding protein II): (TS12, RNA in situ) PMID:1333403; (TS13, RNA in situ) PMID:1333403
- Rbm22 (RNA binding motif protein 22): (TS14, RNA in situ) PMID:17095659
- Dll1 (delta like canonical Notch ligand 1): (TS14, RNA in situ) PMID:9102301; (TS14, RNA in situ) PMID:7671806; 9 more
- Tbx6 (T-box 6): (TS12, RNA in situ) PMID:8954725; (TS13, RNA in situ) PMID:24633704; 2 more
- Tbx18 (T-box18): (TS12, RNA in situ) PMID:11118889; (TS14, RNA in situ) PMID:11118889; 1 more
- Ptch1 (patched 1): (TS12, RNA in situ) PMID:8595881; (TS13, RNA in situ) PMID:8595881
- Ncam1 (neural cell adhesion molecule 1): (TS13, immunohistochemistry) PMID:8176756; (TS12, RNA in situ) PMID:8330525
- Gbx2 (gastrulation brain homeobox 2): (TS13, RNA in situ) PMID:8601031
- Pcdh8 (protocadherin 8): (TS14, RNA in situ) PMID:28087631
- Ripply1 (ripply transcriptional repressor 1): (TS13, RNA in situ) PMID:20346937
- Inka1 (inka box actin regulator 1): (TS13, knock-in reporter) PMID:20175189
- Daam2 (dishevelled associated activator of morphogenesis 2): (TS12, RNA in situ) PMID:15533824
- Gli1 (GLI-Kruppel family member GLI1): (TS13, RNA in situ) PMID:8150204
- Epha4 (Eph receptor A4): (TS14, RNA in situ) PMID:1295734; (TS12, RNA in situ) PMID:1295734
- Efnb2 (ephrin B2): (TS13, RNA in situ) PMID:11133162
- Cxcr4 (C-X-C motif chemokine receptor 4): (TS13, RNA in situ) PMID:10479460
- Dsp (desmoplakin): (TS14, RNA in situ) PMID:17095659
- Hoxa1 (homeobox A1): (TS14, RNA in situ) PMID:1673098; (TS13, RNA in situ) PMID:1673098; 1 more
- Tes (testin LIM domain protein): (TS13, knock-in reporter) PMID:17937400; (TS12, knock-in reporter) PMID:17937400
- Fgf3 (fibroblast growth factor 3): (TS13, RNA in situ) PMID:7684245
- Lrrtm3 (leucine rich repeat transmembrane neuronal 3): (TS12, RNA in situ) PMID:16860615; (TS14, RNA in situ) PMID:16860615
- Ptma (prothymosin alpha): (TS13, RNA in situ) PMID:7851522
- Hoxa5 (homeobox A5): (TS13, RNA in situ) PMID:2575552; (TS12, RNA in situ) PMID:2891502
- Scrib (scribbled planar cell polarity): (TS13, RNA in situ) PMID:12499390
- Cdca4 (cell division cycle associated 4): (TS13, RNA in situ) PMID:16546331
- Ugp2 (UDP-glucose pyrophosphorylase 2): (TS14, RNA in situ) PMID:17095659
- Hey1 (hairy/enhancer-of-split related with YRPW motif 1): (TS14, RNA in situ) PMID:17095659; (TS13, RNA in situ) PMID:10588864
- Synm (synemin, intermediate filament protein): (TS12, RNA in situ) PMID:22008794; (TS13, RNA in situ) PMID:22008794; 1 more
- Rarg (retinoic acid receptor, gamma): (TS14, RNA in situ) PMID:1849812; (TS12, RNA in situ) PMID:2161730
- Cer1 (cerberus 1, DAN family BMP antagonist): (TS13, RNA in situ) PMID:9431803; (TS14, RNA in situ) PMID:9600941
- Hoxc6 (homeobox C6): (TS13, RNA in situ) PMID:2458223
- Tlr5 (toll-like receptor 5): (TS14, RNA in situ) PMID:17095659
- Bcl9l (B cell CLL/lymphoma 9-like): (TS14, RNA in situ) PMID:17095659

Structure: trunk unsegmented mesenchyme
Identifier: EMAPA:16189
Parent terms: is a unsegmented mesenchyme; part of trunk paraxial mesenchyme
